MP:0008808 decreased spleen iron level
Mus musculus, Enrichr library MGI Mammalian Phenotype 2017

Set type: genes associated with a phenotype

Genes (15):
- Ltf (lactotransferrin)
- Kcne2 (potassium voltage-gated channel, Isk-related subfamily, gene 2)
- Il10 (interleukin 10)
- Hjv (hemojuvelin BMP co-receptor)
- Hfe (homeostatic iron regulator)
- Ireb2 (iron responsive element binding protein 2)
- Trib1 (tribbles pseudokinase 1)
- Epb41 (erythrocyte membrane protein band 4.1)
- Tfr2 (transferrin receptor 2)
- Ank1 (ankyrin 1, erythroid)
- Hamp (hepcidin antimicrobial peptide)
- Slc40a1 (solute carrier family 40 (iron-regulated transporter), member 1)
- Spta1 (spectrin alpha, erythrocytic 1)
- Tmprss6 (transmembrane serine protease 6)
- Exoc6 (exocyst complex component 6)
